Organism: Homo sapiens
Source: Harmonizome dataset GeneRIF Biological Term Annotations
Set type: biological term
Association: gene-biological term associations from literature-supported statements describing functions of genes
Measurement: association by literature curation

Genes (8):
- ABCA12 (ATP binding cassette subfamily A member 12)
- ABCB1 (ATP binding cassette subfamily B member 1)
- ARF6 (ARF GTPase 6)
- GBA2 (glucosylceramidase beta 2)
- GLTP (glycolipid transfer protein)
- SGMS1 (sphingomyelin synthase 1)
- SMPD3 (sphingomyelin phosphodiesterase 3)
- UGCG (UDP-glucose ceramide glucosyltransferase)

Gene list: glucosylceramide
Any of the cerebrosides in which the monosaccharide head group is glucose. (Chemical Entities of Biological Interest Ontology, CHEBI_36500)
